GO term: regulation of serotonin secretion
Species: Bos taurus
Database: Gene Ontology annotations
Description: Any process that modulates the frequency, rate or extent of the regulated release of serotonin.
Identifier: GO:0014062
Parent terms: is a regulation of monoatomic ion transport; is a regulation of secretion by cell
Regulates: regulates serotonin secretion
Child terms with annotated genes: negative regulation of serotonin secretion (1)
Aspect: biological process
Evidence codes: IEA electronic annotation

Genes annotated directly (1):
- HTR1A (5-hydroxytryptamine receptor 1A): involved in, IEA

Further genes annotated to more specific terms (1):
HTR1B
